# regulation of phagocytosis, engulfment (GO:0060099)

Organism: Caenorhabditis elegans
Source: WormEnrichr library GO Biological Process AutoRIF
Set type: genes linked to the term through PubMed papers that mention both

Genes (10):
- ced-10 (Ras-related protein ced-10)
- ced-3 (Cell death protein 3 subunit p17)
- ced-7 (ABC transporter ced-7;ABC transporter domain-containing protein)
- ced-8 (Cell death abnormality protein 8)
- dyn-1 (Dynamin)
- lst-4 (PX domain-containing protein;Sorting nexin lst-4)
- rab-5 (small monomeric GTPase)
- tbc-2 (PH domain-containing protein)
- vps-34 (Phosphatidylinositol 3-kinase catalytic subunit type 3)
- wee-1.3 (Membrane-associated tyrosine- and threonine-specific cdc2-inhibitory kinase wee-1.3)
